# TCP9 binding targets

Organism: Arabidopsis thaliana
Source: Plant Cistrome DAP-seq (O'Malley et al. 2016)
Assay: DAP-seq on PCR-amplified, unmethylated leaf genomic DNA
Peaks: 618
Target rule: peak summit from 1,000 bp upstream to 200 bp downstream of the gene start

Genes with a peak near their start (301):
AAH, ABCB23, ACP4, AGO9, AHL22, APC6, APG8H, ARI11, ARP4, AT-HSFA7B, AT1G01320, AT1G02660, AT1G02670, AT1G04150, AT1G05860, AT1G06002, AT1G07870, AT1G11940, AT1G12230, AT1G12490, AT1G15800, AT1G15810, AT1G20070, AT1G20870, AT1G20875,
AT1G20880, AT1G20890, AT1G25520, AT1G26796, AT1G31319, AT1G33910, AT1G43624, AT1G61640, AT1G62290, AT1G63640, AT1G64140, AT1G64142, AT1G66290, AT1G70750, AT1G71110, AT1G77040, AT1G78760, AT1G79030, AT1G80130, AT1G80831, AT2G01010, AT2G01023, AT2G07687, AT2G08986, AT2G16586,
AT2G21520, AT2G25520, AT2G31210, AT2G33280, AT2G36350, AT2G36370, AT2G39950, AT2G41231, AT2G41770, AT2G41780, AT2G42100, AT2G42150, AT2G43640, AT2G44660, AT2G44830, AT2G46580, AT2G47370, AT2G47380, AT3G01400, AT3G04000, AT3G06142, AT3G06330, AT3G08762, AT3G12590, AT3G13880,
AT3G14410, AT3G15220, AT3G15585, AT3G15604, AT3G20300, AT3G20640, AT3G27210, AT3G29791, AT3G41979, AT3G44380, AT3G46430, AT3G46540, AT3G50340, AT3G50650, AT3G50651, AT3G53950, AT3G54750, AT3G56320, AT3G56330, AT3G57810, AT3G58730, AT3G61826, AT3G62060, AT4G01130, AT4G02800,
AT4G04190, AT4G07380, AT4G07524, AT4G10010, AT4G14200, AT4G17670, AT4G20930, AT4G24290, AT4G26555, AT4G26770, AT4G28240, AT4G29310, AT4G30830, AT4G31355, AT4G31615, AT4G34975, AT4G35750, AT4G35880, AT4G39420, AT4G40011, AT5G02580, AT5G03310, AT5G05910, AT5G06420, AT5G06970,
AT5G06980, AT5G11230, AT5G14230, AT5G14790, AT5G15948, AT5G15950, AT5G17270, AT5G17350, AT5G18590, AT5G20430, AT5G21020, AT5G21280, AT5G21940, AT5G24155, AT5G24610, AT5G24810, AT5G24820, AT5G33421, AT5G37570, AT5G38300, AT5G40050, AT5G40060, AT5G40700, AT5G40855, AT5G40860,
AT5G45210, AT5G48220, AT5G48740, AT5G49120, AT5G49138, AT5G55180, AT5G56240, AT5G56260, AT5G56460, AT5G57000, AT5G57410, AT5G59020, AT5G62570, AT5G64780, AT5G64790, AT5G65470, AT5G66770, ATHM3, ATLP-1, AXL, BBX16, BBX28, BBX9, BES1, BGAL1,
BGAL10, BGAL12, BON1, BON2, BRG2, BT2, BT5, BZR1, CAT8, CCA1, CES, CESA5, CESA6, CHR42, CIP1, CKX5, CMPG2, COR314-TM2, COR47, cpHsc70-1, CRN, CSY3, CXIP2, CYCA1;2, DAN1,
DDF1, DMS11, EPC1, EXL3, EXO70H6, FBH3, FD1, GBF2, GGH1, GID1B, GLCAK, GLR5, GolS2, GOX2, GT2, GTE2, GTE7, HA2, HAM4, HLL, HSFA3, HY5, IAA10, IAA11, INT4,
IQD1, iqd2, Iqd4, KIPK, LAC16, LBD18, LBD4, LBD41, MAP65-2, MIPS1, MRLK, MYA1, MYB118, MYB120, MYB17, NAC004, NAC044, NAGS2, NAS2, NEF1, NET3A, NPSN11, NRAMP1, NRPB4, NUDT16,
OASA2, OFP1, PIL2, POM1, PUB9, RABA4C, RAV1, RBL14, RBP47A, RBP47B, RDUF1, RHA2B, RHD3, RPK1, RPN1A, RPS15, RSZ21, SAUL1, SBE2.2, SBH2, SCC3, SHV3, SIG4, SNRK2.10, SNRK2.4,
SNRK2.7, SPIK, SPL1, SPL12, STO, TIC, Tic62, TMN1, TPPH, TPPI, TPR4, UBC25, UBP15, UBQ10, UMAMIT10, VLN1, VMA10, WDL1, WIP3, WRKY11, WRKY21, WRKY39, WRKY47, XIH, XLG1,
ZAP1

Family: TCP
Product: TCP family transcription factor
GEO sample: GSM1925645
